microRNA set: POC1A
Species: Homo sapiens
Database: miEAA, miRTarBase mature

microRNAs (66):
- hsa-miR-23b-5p
- hsa-miR-6825-5p
- hsa-miR-10a-5p
- hsa-miR-1193
- hsa-miR-6504-3p
- hsa-miR-4638-5p
- hsa-miR-7111-5p
- hsa-miR-619-5p
- hsa-miR-7106-5p
- hsa-miR-4279
- hsa-miR-148b-3p
- hsa-miR-1909-3p
- hsa-miR-4772-3p
- hsa-miR-5571-5p
- hsa-miR-6791-3p
- hsa-miR-6783-3p
- hsa-miR-4303
- hsa-miR-1307-3p
- hsa-miR-6894-5p
- hsa-miR-1237-3p
- hsa-miR-4722-3p
- hsa-miR-5089-5p
- hsa-miR-6870-5p
- hsa-miR-1343-3p
- hsa-miR-5698
- hsa-miR-6747-3p
- hsa-miR-6506-5p
- hsa-miR-4485-5p
- hsa-miR-4723-5p
- hsa-miR-6829-3p
- hsa-miR-6890-3p
- hsa-miR-1976
- hsa-miR-3614-3p
- hsa-miR-1281
- hsa-miR-6798-5p
- hsa-miR-4716-3p
- hsa-miR-148a-3p
- hsa-miR-939-3p
- hsa-miR-6727-3p
- hsa-miR-3605-5p
- hsa-miR-498-5p
- hsa-miR-1228-3p
- hsa-miR-7108-5p
- hsa-miR-7151-3p
- hsa-miR-4682
- hsa-miR-4725-5p
- hsa-miR-2278
- hsa-miR-2392
- hsa-miR-4468
- hsa-miR-6741-3p
- hsa-miR-23a-5p
- hsa-miR-4694-5p
- hsa-miR-6722-3p
- hsa-miR-6869-5p
- hsa-miR-4695-3p
- hsa-miR-874-5p
- hsa-miR-6794-5p
- hsa-miR-10b-5p
- hsa-miR-1304-3p
- hsa-miR-660-3p
- hsa-miR-6852-5p
- hsa-miR-4284
- hsa-miR-663b
- hsa-miR-6742-3p
- hsa-miR-196b-3p
- hsa-miR-152-3p
